GO term: centriole assembly
Species: Homo sapiens
Database: Gene Ontology annotations
Description: A cellular process that results in the assembly of one or more centrioles.
Identifier: GO:0098534
Parent terms: is a microtubule organizing center organization; is a membraneless organelle assembly
Child terms with annotated genes: centriole replication (26); de novo centriole assembly (6)
Aspect: biological process
Evidence codes: IDA direct assay; IEA electronic annotation; IMP mutant phenotype; ISS sequence or structural similarity

Genes annotated directly (6):
- RBM14 (RNA binding motif protein 14): involved in, IMP PMID:25385835; IEA
- CCDC61 (coiled-coil domain containing 61): involved in, IDA PMID:30354798
- E2F4 (E2F transcription factor 4): involved in, ISS
- CEP85 (centrosomal protein 85): involved in, IMP PMID:29712910
- NUP62 (nucleoporin 62): involved in, IMP PMID:24107630
- MCIDAS (multiciliate differentiation and DNA synthesis associated cell cycle protein): involved in, ISS

Further genes annotated to more specific terms (27):
CEP295, CCP110, SASS6, CETN1, CCDC78, DEUP1, CDC20B, RTTN, POC5, WDR90, CEP135, CPAP, CEP63, CEP192, CCDC57, CEP44, WDR62, CETN2, CDK5RAP2, CEP72, KIAA0753, CDK2, CNTROB, CEP152, PLK4,
C2CD3, POC1B
